Disease: Dent disease
Species: Rattus norvegicus
Database: Rat Genome Database disease ontology annotations
Description: A renal tubular transport disease that is characterized by tubular proteinuria, hypercalciuria, calcium nephrolithiasis, nephrocalcinosis and chronic kidney failure.
Identifier: DOID:0050699
Synonyms: Dent's disease; X-linked hypercalciuric nephrocalcinosis
Parent terms: is a X-linked recessive disease; is a renal tubular transport disease; is a nephrolithiasis
Child terms with annotated genes: Dent disease 1 (1); Dent disease 2 (2); low molecular weight proteinuria with hypercalciuric nephrocalcinosis (1)
Evidence codes: ISO sequence orthology; ISS sequence or structural similarity

Genes annotated directly (2):
- Clcn5 (Cl-/H+ antiporter 5): ISO from CTD PMID:10561751; ISO from ClinVar PMID:10906159; ISS from MouseDO
- Ocrl (OCRL, inositol polyphosphate-5-phosphatase): ISO from ClinVar PMID:15108291

Further genes annotated to more specific terms (1):
Inpp5b
